# ventral posteromedial nucleus

Organism: Mus musculus
Source: Enrichr library Allen Brain Atlas
Set type: genes expressed above or below the brain average in a brain structure
Resource: http://www.brain-map.org/

Up-regulated or higher (301):
Abca9, Abhd12b, Adamts15, Adamts19, Adarb1, Adarb2, Adgra1, Adgrf5, Afap1, Agfg1, Agpat5, AIM1, Akap10, Akr1e1, Amotl1, Anapc7, Angptl2, Ankrd34c, Apbb2, Arf4, Arhgap12, Arid5a, Arl3, Arsa, Atg4a,
Atp11c, Atpaf1, Avpi1, B4galt5, BOD1L1, Bok, Bphl, C17ORF85, C1ORF158, C2ORF88, C9ORF142, Cacna1c, Cacnb2, Cacng5, Camk1d, Capn10, Cbx4, Cbx8, Ccdc134, Ccdc136, Ccm2, Cd8b1, Cdk16, Cdkn1b, Cdyl,
Cftr, Chrna4, Chrnb2, Chst2, Chst8, Clmn, Clpx, Cnksr3, Cntfr, Cntn4, Col6a6, Cpsf3, Creg1, Crim1, Csdc2, Cthrc1, Ctnnbip1, Ctnnd1, Ddah1, Ddhd1, Depdc5, Cit, Dnaaf19, Dnajc15, Drd3,
Ehbp1, Eif3f, Elmo1, Eml1, Eml3, Enah, Entrep1, Hlf, Epn3, Ero1b, Extl3, F2r, Fads6, Fam110b, Fam20c, Fancl, Far2, Fbxo9, Fem1c, Fes, Fez2, Fgd3, Fhdc1, Flnb, Foxi3,
Fras1, Frmd4a, Fryl, Fundc2, Fzd6, Gabra4, Gabrd, Galnt17, Gata5, Gbe1, Rgs16, Gdf11, Gdpd5, Ggt7, Gjc1, Glrx2, Gpc1, Gpr12, Grk5, Grm1, Gss, Gtf2ird1, Gzma, Hdac5, Heg1,
Hexim1, Hmmr, Homer2, Iah1, Ift122, Ift57, Il1b, Impa1, Inpp4b, Inpp5a, Irag1, Irs2, Itgb1bp1, Itgb3, Iyd, Kcna4, Kcnc1, Kcnc2, Kcnip4, Kdm3b, Khdc4, Kitl, L1cam, Lamp2, Laptm4a,
Nrl, Lef1, LHFP, Lrtm2, Megf9, Mical2, Mlec, Mpnd, Mrpl51, Mrps9, Mst1, Mybph, Myh13, Myo1b, Myo5a, Nefh, Nek1, Nfe2l3, Nkd1, Nr2f1, Nrip3, Nt5dc3, Ntng1, Nudt4, Ogfrl1,
Olr1, Opn3, Osbpl5, Pakap, Palld, Pals2, Paqr8, Pcdha1, Pcdhgc3, Pde7b, Pdp1, Phactr2, Phactr4, Phlpp1, Plcb4, Plekha7, Plekhg1, Pou5f2, Ppard, Ppm1l, Ppp2r5d, Ppp4r4, Prdx5, Prkcd, Prkch,
Prss27, Prss37, Ptar1, Ptf1a, Ptpn3, Ptpn4, Ptpn7, Rab37, Rab4a, Ramp3, Rasl11a, Rell1, Retreg1, Rgs8, Rhobtb3, Rhou, Riok1, Rmi1, Rora, Rorb, Rreb1, Rrp9, Rttn, Samd5, Sash1,
Scube2, Sdk2, Secisbp2l, Sema6a, Septin10, Setd7, Sh3d19, Shank3, Shc3, Shisa6, Shisal1, SIAH1, Sik3, Slc12a8, Slc25a37, Slc25a41, SLC35E2B, Slc6a13, SLCO1B3, Slco2a1, Slitrk6, Snapc5, Socs6, Spats1, Sptlc2,
Srgap1, Srxn1, St3gal4, Synj2, Syt9, Tafa4, Tbc1d25, Tcf7l2, Tekt5, Tfcp2l1, Themis, Thsd7a, Tiam1, Tlcd4, Tln2, Tmem131, Tmem139, Tmem163, Tmem220, Tnfrsf11a, Tnnt1, TP63, Tpd52l1, Trpc3, Trpm2,
Tsks, Tspan11, Tspan14, Tspan33, Tspan9, Ttc19, Txnrd1, Unc45a, Vangl1, Vash2, Vav3, Vipr2, Vwc2, Wfdc9, Wnk2, Wnt3, Xylt2, Ybey, Zdhhc22, Zfat, Zfp219, Zfp804a, Zfp93, Zmat4, ZNF585A,
Zscan21

Down-regulated or lower (300):
Peli3, Gtf2h2, Trpc5, Cdkn2c, Rad9b, Ccr8, Hmgcs2, Col6a1, Panx1, Crispld1, Adgrf4, Tlr1, Mmp17, C8ORF34, Rhoq, Slc30a10, Mrgprx3-ps, Ids, Peg10, Cacybp, Crocc, Dgkb, Tmem37, Fundc1, Pals1,
C1ORF115, Ift46, LGALS9B, Nrp2, Pgrmc2, Grem2, Dlg2, Gpr85, Arhgef15, Lztfl1, Atp6v0a4, Frem2, Cygb, Prlhr, Aarsd1, Scgb3a1, Gprasp3, Stx19, Atp2b4, Pde4b, Ebf1, CSHL1, Baiap2, Ptpru, Oxa1l,
Rabl3, Crh, Slc5a3, Nhs, Rfx3, Slitrk4, Fxyd6, Aldh4a1, Rps17, CYP2C8, Neu2, Hunk, Galnt2, Ptch1, Ankrd6, Arhgap17, Pik3ip1, Cntf, Rrm2b, Greb1l, Mest, Lrrc58, Adcyap1r1, Zfp474, Ryr2,
Tmem91, Insl5, Nagk, Dlgap2, Gata4, Neurl1a, Zfp518a, Prr9, Peli1, Ankfn1, Fbln1, Islr, Haus4, Tmco1, Tle1, Rps6ka2, Fbn1, Cacna1e, Psd, Tor1a, Col11a1, Fbxo10, Anxa2, Parn, Pole4,
Asphd2, Usp25, Ap1g2, Rab3b, Gcnt2, Pdia4, Parp9, Pgc, Pyroxd2, Ndufaf2, Slc35e3, Pid1, Garin5a, Eid2b, Syce3, Cdh9, Katnal2, Cnr1, Psme1, Tmem219, Kcnc4, Ctbp2, Cdc7, Cntn5, Ifit1,
C9ORF116, Tst, Rhbdf1, Cripto, Syne2, Rbbp8, Erbb4, Rftn1, Mboat7, Slc24a4, Mlc1, Cadps2, Vit, Nynrin, Lrrk2, Cript, Xbp1, Stxbp5l, Nsmce1, Plcb3, Plk5, Smoc1, Hps4, SLC22A25, Ctss,
Tmem176b, Cflar, Aadacl4, Acat2, Sema6c, Ctsk, Ngef, Scn3b, Gmppa, Vamp4, Col9a2, Mob1b, Rasgrf2, ZNF483, Slc67a2, CXORF66, Rps10, Armc2, Smurf2, Sh3pxd2a, Amigo2, Il16, Fxyd1, Smg5, B3gnt2,
Fbxl19, Gpr87, Atp8a1, Cacng8, Cfi, Pak3, Arhgap33, Sgsm2, Scpep1, Il1rapl2, Lman2l, Klhdc8b, Cntnap4, Prkacb, Ppil1, Xtbd1, H13, Vangl2, Ercc6l, Syt10, Ssbp2, Lair1, Stk32a, Serpini1, Lysmd3,
Pak6, Rps12, Zfp82, Slc22a5, Gmds, Prmt2, Sh2d7, Tmem217, Rgs10, Dpm2, Zfp57, Eif3k, Pgd, Dip2c, Rdh12, C1galt1, Bpifa3, Etfb, Prss12, Adcy2, Flrt3, Cgref1, Fads1, Sox5, Ebf4,
Afdn, Ephx1, Radil, Adamts12, Hcn1, Cfap68, Layn, Tmem131l, Ctdspl, Nek8, Zdbf2, Slc39a6, Erap1, Mrps18c, Chst15, Reln, Hsf2, Rimklb, Zfp711, Xcr1, Lama3, Gabrg1, Aox1, Gnai2, Phyhipl,
Pfkfb3, Pabpc4, Ntn1, Hdac7, Syn3, Shroom2, Sfrp1, Fdft1, Iqsec3, Sorcs1, Slit2, Ints8, Eddm3b, Penk, Stag1, Vav2, Snca, Htr2c, Melk, Mrap2, Ccn4, Sphkap, Doc2a, Dab1, Slc1a4,
Trim66, Svop, Trerf1, Mpp4, Fcho2, Gprin1, Tspyl5, Ebpl, Rapgef4, Tpbg, Gpr26, Trmt112, Gtf2a2, Synpr, Krt84, Olfm2, Ndst4, Slc9a3, Thsd7b, Parm1, Rspo2, Clec1b, Rwdd2a, Ssbp3, Cpne6
